# Primary somatosensory area, trunk, layer 6b

Organism: Mus musculus (genes given as human orthologs)
Source: Harmonizome dataset Allen Brain Atlas Adult Mouse Brain Tissue Gene Expression Profiles
Set type: tissue
Association: gene-tissue associations by differential expression of gene across tissues
Measurement: gene expression by in situ hybridization

High expression (349):
C8G, GASK1B, DUSP3, PFKP, MSH5, CLRN1, MYL4, NEK6, LPCAT4, ZNF182, MGAM, IGFBP4, INIP, KRT80, ANTXRL, PIP4K2A, NDFIP2, TERB1, CRYGS, OCSTAMP, IQGAP3, LPAR5, SNAP25, CECR2, WDR5,
ATP2B2, PLCL2, KIF20A, AMDHD1, GPA33, ZYG11A, ZNF382, ZMIZ2, DYNC2I1, PHYHIPL, APOL6, TMEM116, SCN1B, SLC24A2, MLLT3, C1R, PIGW, TESMIN, PLPP7, EIF4EBP1, ZFP90, HIPK4, TAS2R13, IL17RA, LIMCH1,
HGF, C4orf36, OSMR, RELL1, ADAM18, OR10J5, FBXL8, PLD4, LZIC, ERCC1, SETD3, IER5, TNFSF18, NCF2, OR13C8, GEMIN6, ROCK2, RNF8, RYR2, CACNB4, LRP1, PYROXD2, ABHD15, MMP17, QTMAN,
CYFIP2, HS3ST2, E2F8, FAM20A, PIN4, RAB5C, OR9Q1, ZBTB14, IGSF9B, CCL13, VIPR1, KLHL27, CLK3, DCTN2, GNL1, MRPS16, EPHB6, DHX16, GPR162, PTPN2, PPP6R1, HAS2, TMEM178A, NUDT3, NME4,
CPLANE2, CEP15, CHN1, ZKSCAN2, CLIC3, PGK2, MROH9, LRATD2, PRICKLE1, H1-6, HSD17B4, SCGB1A1, DCAF6, RAP1GDS1, PTK2, ITGB3, TBR1, PIP5K1C, ZNF286A, LAMTOR1, OR2B11, KLF9, CYP2R1, USP51, GXYLT2,
LIN7B, TANC2, ARC, SFRP5, B3GALT2, ST6GALNAC6, TMEM200A, CHMP7, RNF24, ALDH3A2, KLF10, ADNP2, PIP5K1A, SLC39A2, IBSP, NKAPD1, LY6E, TCHHL1, SEPTIN7, ETV5, PPID, PCDHA12, DIRAS2, MNX1, OR2C1,
DLGAP1, TTC9B, MAPK10, NUP35, OIP5, SATB2, SERINC2, RAB5IF, ABCD2, PDLIM1, PAK5, MELK, LOC100129924, KCNT2, GPR82, BSND, DCBLD2, ANKRD22, CCL21, PPIF, CENPB, SPIB, SLC60A1, CDPF1, CAMK1G,
NID1, RNASEK, GRM3, POLR2G, G2E3, TYW1, PLAC8L1, AFAP1L1, CCDC121, IFT70B, CLEC16A, SACK1C, STIM2, MAN1C1, PIGG, USP44, MSRB1, TAGAP, POLRMT, TMEM132A, CBX6, FBXO9, CCDC166, SMAP1, UNC50,
HK3, SEMA3E, TMPRSS11E, GATD1, EHF, NPTX1, WNT10A, ARHGAP25, PTPRE, PDZD7, LOC101928761, PCNX2, DKKL1, TRIM65, MRPL48, ACTR1B, TLE4, CERS1, ELL2, BCL2L14, SYT12, CAP2, BRINP3, PRRC1, SEH1L,
PNLIPRP2, CASZ1, PCDHB4, HAAO, ZNF260, CHSY3, PDAP1, ARL4D, RIMBP2, MED17, PSME4, MICU1, DENND5B, GABRG3, BTBD8, CCDC73, CDH12, TBC1D8, ARCN1, SLC22A16, TIFA, RFTN2, PLEKHA4, SLC25A13, DLG5,
AMN1, ZNF567, POMGNT1, POLI, SMC1B, MAD2L2, PLXNA2, PRKCB, FLRT1, CHRM3, MANEA, EFR3A, BRSK2, CLSTN2, PDE6B, CYB5R4, SDK2, RGS11, GPR176, SGTB, RNFT2, SUN1, FOXG1, WEE1, ISCA1,
EPHX4, TNPO2, STRN4, ZBED3, FAM131B, TTC7A, ATP1A1, KCNH7, KHDRBS3, CCAR2, CDIPT, CD34, KALRN, RPAP3, ATP9B, SPRED2, NDUFAF4, IRF5, LOC100132146, RMDN1, PSD4, SLC8A1, MMGT1, TRIM32, TMEM71,
ANTXR2, IFIT2, KRAS, INF2, VSIG8, SYN1, GPR34, ADCY1, IGSF21, STMN1, BHLHE40, GNG12, VTI1A, OSBPL3, KIAA1217, SSTR4, GALNT9, ATP6V1D, PPP1CA, SCAMP5, PSD3, NDUFS4, CALHM2, TMEM44, CREBBP,
MAP2K4, MIMS2, OR52L1, WBP11, RETREG2, MATR3, PPFIA3, PTPN20, DKK3, IFT20, FOXA3, ASAP1, ATG4C, VOPP1, EEF1D, RGR, SIX6, PALS2, RTN1, CD47, OR52I2, CDC25B, PCP4, ARPC3

Low expression (414):
BTBD16, TMEM171, FOXF1, MAP3K21, ZNF518A, TMEM181, HDAC10, TIMP3, DNAJC5G, ZNF208, SLC25A24, BLOC1S4, NDNF, MUSTN1, PTS, ADAM28, C5orf63, POLD2, CD69, CCL1, EDDM3B, AQP7, SLITRK6, TAFA4, LGALS9B,
TMUB1, CRYBG3, MAGEB1, CYP2E1, MLANA, GPC6, CHAD, FIGNL1, PUDP, OR10A2, HSD17B2, AKR1D1, GLUD1, DNASE2, SPATA13, SLAMF9, COL5A2, ELMO3, VPREB3, PATZ1, SLC25A31, ART4, LHX5, PAG1, COX16,
MMP9, IQCF1, SLC45A2, UNG, LHFPL3, TTLL3, PRUNE2, C5orf46, AP5B1, ZNF598, NUBPL, APCS, PEG10, SYN3, BCL2A1, HOXB13, SLC2A4, TAS2R1, OR1D2, RBM34, LIMD1, CCL11, ZNF618, FMN1, RGS9BP,
ZNF558, PCDHB1, CAV1, SMCO2, MBD5, USP18, CREBZF, BCAR1, CAMK2D, DPP6, BPIFA1, MOB3A, OR4M1, SNED1, OSR2, ALDH9A1, HLA-DQA1, GHR, FAAP20, CCDC177, NRP2, SLC22A12, COL9A1, NR1H3, POLK,
GLRA3, CIMAP1C, CHIA, ATF3, IRF1, NPHS1, FOLR2, CACNB2, GHDC, TFPI, KRT26, PIK3CG, REG1A, COL6A6, RIT2, EMG1, ZSCAN10, DPPA4, MLC1, APOE, LCTL, PLCD1, LYZ, CLU, EFL1,
IPO13, GUCY2D, DPY19L2, ERCC4, VSIG1, NGB, DNAJC19, PALB2, WDR25, C12orf71, PBLD, SMARCA2, FAM217A, VPS35L, AK4, ARFIP1, SMPD2, WFDC5, VCP, SPEM2, MYLK, SHH, CCDC106, CLDN4, EXO5,
RASA4, CTF1, MYOZ1, TRMT1L, LRRC27, VSTM4, CST3, TNIP3, PRLHR, NOC3L, ADAM11, CALB2, TBCD, TEK, RIIAD1, IGSF1, BEX3, MYC, PDE6D, TAPBP, NAGLU, SLAMF7, SULT1C3, CD5L, MEP1B,
FHL1, ADCY7, CD300LG, DLK1, PROKR2, SMOC1, SPDL1, SYCP2, CUL4B, PTRHD1, SPMAP2L, ARHGAP17, FAM117A, FASTKD5, SLC13A3, IFT172, METTL21A, ITGB6, SPO11, TMEM176A, ABCB4, STAB1, P2RY13, TAFA5, UBL5,
DCPH1, XCL1, ITGA2, LIPI, ZNF267, ZSWIM3, SLC9B1, FCGRT, DNAJC1, TNN, LILRB3, SARNP, WDR6, PLA2G4A, COLEC10, CFAP418, HOPX, TIGD4, RRAGA, NLRC3, N4BP2, GJA1, GUCY2F, SUV39H2, C1QL2,
SLC15A3, BGN, SLC41A3, NOTCH2, SLC28A1, GALM, B3GNT8, RUNDC3B, ACTL9, HAP1, PPP1R27, FGD5, ISYNA1, SPARC, COLEC12, RGS1, ADHFE1, NECAB2, AXIN1, MOSPD1, PAX9, CRISPLD2, CD44, DACH1, AQP4,
SPINT2, LCN10, CTLA4, PAH, KCTD4, TAS2R42, POU4F1, GRB10, SLC6A11, ISOC1, CASP8AP2, CEP295NL, NR2E3, LATS1, ZDHHC19, FGFR3, ELMO1, PNMA8B, DDB2, CCR3, RINL, SKAP1, EGFLAM, ISL1, MRGPRX3,
CLTRN, DECR1, AMDHD2, GLRA1, OGFOD3, SH3TC1, ADORA3, MAPK3, SLC8B1, CYP1B1, RBM47, ACADSB, GBP6, HSD3B7, PPIH, MTNAP1, C12orf56, TMEM231, BPIFA3, AXDND1, SCARB1, TMCC2, ZNF420, HCK, IGSF10,
BRD8, TRIOBP, AQP9, SERPING1, GFRA1, TEX55, C1orf53, ANKRD6, TMEM45B, PCSK6, DSP, ENOX2, HOXB6, GNG7, TLR1, GMPS, TFCP2, LOC101929327, MYCBPAP, SLC26A5, CYB561D2, SNX20, GPR149, ATP1A2, TGFBR2,
CACNG5, DBP, KRCC1, FREM2, FZD5, AMTN, BAIAP3, NUDT11, SCPEP1, ARMCX3, MGP, SLC4A4, PLXDC2, CFD, KLHL34, FASLG, TAS2R46, P2RY10, ARHGAP6, MAP3K20, ZNF879, TMEM117, CRABP2, TMEM35A, FAM169A,
SCAND1, ISG15, RPL8, SLC5A1, SAMD14, SLC39A12, BBS2, DNAAF19, APP, VAT1L, OR4C3, BIRC5, EDEM1, FGB, GCH1, ENTPD2, IL17RB, ABCG2, LOC730159, E2F4, CHFR, ANKRD65, BCHE, SLC17A6, RYK,
CMC2, GLIS1, ATG7, LEO1, IL6R, TTLL1, PRDM6, RNASE10, VANGL2, PLIN2, HDAC3, RFX3, ARL10, PANX3, HOXA4, CFH, HTR2C, HUWE1, CMTM7, TCEA3, PDK4, GJA3, LUC7L2, DDHD1, TGFB3,
HDAC11, NAT8, MRPS5, ZNG1A, IRAK1, MASP2, ATOH1, FLYWCH2, GRIN3B, STEAP3, GPR143, CDHR1, TRIM2, ZNF780A
